Relations of Homo sapiens TCTN1 in curated interaction databases, through Pathway Commons

TCTN1 interacts with AGPAT1 (BioGRID) [PMID 33961781]; AP3M1 (IntAct/BioGRID) [PMID 26638075]; APMAP (IntAct/BioGRID) [PMID 26638075]; ART5 (BioGRID) [PMID 33961781]; ASPH (IntAct/BioGRID) [PMID 26638075]; B9D1 (BioGRID) [PMID 33961781]; B9D2 (IntAct/BioGRID) [PMID 28514442, 33961781]; BAGE2 (BioGRID) [PMID 33961781]; BCAP31 (IntAct/BioGRID) [PMID 26638075]; BRI3BP (IntAct/BioGRID) [PMID 26638075]; CALR (IntAct/BioGRID) [PMID 26638075]; CALU (IntAct/BioGRID) [PMID 26638075]; CANX (IntAct/BioGRID) [PMID 26638075]; CC2D2A (IntAct/BioGRID) [PMID 28514442, 33961781]; CCDC134 (IntAct/BioGRID) [PMID 26638075]; CD160 (BioGRID) [PMID 33961781]; CDH23 (BioGRID) [PMID 33961781]; CHID1 (IntAct/BioGRID) [PMID 26638075]; CKAP4 (IntAct/BioGRID) [PMID 26638075]; CLCC1 (IntAct/BioGRID) [PMID 26638075]; CNPY2 (IntAct/BioGRID) [PMID 26638075]; CNPY3 (IntAct/BioGRID) [PMID 26638075]; COLGALT1 (IntAct/BioGRID) [PMID 26638075]; CSPG4 (BioGRID) [PMID 33961781]; CST11 (BioGRID) [PMID 33961781].
TCTN1 interacts with CST9L (BioGRID) [PMID 33961781]; DDOST (IntAct/BioGRID) [PMID 26638075]; DDX47 (IntAct/BioGRID) [PMID 26638075]; DEFB109B (BioGRID) [PMID 33961781]; DNAJB11 (IntAct/BioGRID) [PMID 26638075]; DNAJC10 (IntAct/BioGRID) [PMID 26638075]; DNAJC3 (IntAct/BioGRID) [PMID 26638075]; DNASE2B (BioGRID) [PMID 26186194]; DNM2 (IntAct/BioGRID) [PMID 26638075]; EDDM3A (BioGRID) [PMID 33961781]; EDN3 (BioGRID) [PMID 33961781]; EMC1 (IntAct/BioGRID) [PMID 26638075]; EMC3 (IntAct/BioGRID) [PMID 26638075]; EMC8 (IntAct/BioGRID) [PMID 26638075]; ERAP2 (IntAct/BioGRID) [PMID 26638075]; ERFE (BioGRID) [PMID 33961781]; ERLEC1 (IntAct/BioGRID) [PMID 26638075]; ERLIN2 (IntAct/BioGRID) [PMID 26638075]; ERO1A (IntAct/BioGRID) [PMID 26638075]; ERO1B (IntAct/BioGRID) [PMID 26638075]; ERP29 (IntAct/BioGRID) [PMID 26638075]; FGFR3 (BioGRID) [PMID 33961781]; FGFR4 (BioGRID) [PMID 33961781]; FKBP10 (IntAct/BioGRID) [PMID 26638075]; FKBP2 (IntAct/BioGRID) [PMID 26638075].
TCTN1 interacts with GANAB (IntAct/BioGRID) [PMID 26638075]; GARS1 (IntAct/BioGRID) [PMID 26638075]; GFPT1 (IntAct/BioGRID) [PMID 26638075]; GML (IntAct/BioGRID) [PMID 28514442]; GNB2 (IntAct/BioGRID) [PMID 28514442]; GPIHBP1 (BioGRID) [PMID 33961781]; GRAMD1A (IntAct/BioGRID) [PMID 26638075]; GUSB (BioGRID) [PMID 33961781]; HSP90B1 (IntAct/BioGRID) [PMID 26638075]; HSPA5 (IntAct/BioGRID) [PMID 26638075, 33961781]; HYOU1 (IntAct/BioGRID) [PMID 26638075]; ICAM5 (BioGRID) [PMID 33961781]; IDS (IntAct/BioGRID) [PMID 26186194, 28514442, 33961781]; IKBIP (IntAct/BioGRID) [PMID 26638075]; KNG1 (IntAct/BioGRID) [PMID 26186194, 28514442, 33961781]; LCN9 (BioGRID) [PMID 33961781]; LMAN1 (IntAct/BioGRID) [PMID 26638075]; LRPAP1 (IntAct/BioGRID) [PMID 26638075]; MAGT1 (IntAct/BioGRID) [PMID 26638075]; MAN2B2 (BioGRID) [PMID 33961781]; MANF (IntAct/BioGRID) [PMID 26638075]; MAP2K1 (IntAct/BioGRID) [PMID 26638075]; MESD (IntAct/BioGRID) [PMID 26638075]; METRNL (BioGRID) [PMID 33961781]; MIA3 (IntAct/BioGRID) [PMID 26638075].
TCTN1 interacts with MICA (IntAct/BioGRID) [PMID 28514442, 33961781]; MINPP1 (IntAct/BioGRID) [PMID 26638075]; MKS1 (IntAct/BioGRID) [PMID 28514442, 33961781]; MLEC (IntAct/BioGRID) [PMID 26638075]; MOGS (IntAct/BioGRID) [PMID 26638075]; MRTFA (IntAct/BioGRID) [PMID 26638075]; NAAA (IntAct/BioGRID) [PMID 28514442]; NCLN (IntAct/BioGRID) [PMID 26638075]; NENF (IntAct/BioGRID) [PMID 26638075]; NMS (BioGRID) [PMID 33961781]; NPTX1 (IntAct/BioGRID) [PMID 28514442, 33961781]; NUCB2 (IntAct/BioGRID) [PMID 26638075]; NUP205 (IntAct/BioGRID) [PMID 26638075]; NUP210 (IntAct/BioGRID) [PMID 26638075]; OS9 (IntAct/BioGRID) [PMID 26638075]; P3H1 (IntAct/BioGRID) [PMID 26638075]; P4HA1 (IntAct/BioGRID) [PMID 26638075]; P4HB (IntAct/BioGRID) [PMID 26638075]; PCSK9 (BioGRID) [PMID 33961781]; PDIA3 (IntAct/BioGRID) [PMID 26638075]; PDIA4 (IntAct/BioGRID) [PMID 26638075]; PDIA6 (IntAct/BioGRID) [PMID 26638075]; PLOD1 (IntAct/BioGRID) [PMID 26638075]; PLOD2 (IntAct/BioGRID) [PMID 26638075]; POFUT1 (IntAct/BioGRID) [PMID 26638075].
TCTN1 interacts with POGLUT3 (IntAct/BioGRID) [PMID 26638075]; PPIB (IntAct/BioGRID) [PMID 26638075]; PPOX (IntAct/BioGRID) [PMID 28514442]; PRDX4 (IntAct/BioGRID) [PMID 26638075]; PRKCSH (IntAct/BioGRID) [PMID 26638075]; PRPS1 (IntAct/BioGRID) [PMID 26638075]; PRPS2 (IntAct/BioGRID) [PMID 26638075]; PSCA (BioGRID) [PMID 33961781]; PSG1 (IntAct/BioGRID) [PMID 28514442]; PSG8 (IntAct/BioGRID) [PMID 28514442]; RBM15 (BioGRID) [PMID 26638075]; RCN1 (IntAct/BioGRID) [PMID 26638075]; RCN2 (IntAct/BioGRID) [PMID 26638075]; RIGI (BioGRID) [PMID 32513696]; RPN1 (IntAct/BioGRID) [PMID 26638075]; RPN2 (IntAct/BioGRID) [PMID 26638075]; SCGB2A2 (IntAct/BioGRID) [PMID 28514442]; SDF2L1 (IntAct/BioGRID) [PMID 26638075]; SEC11A (IntAct/BioGRID) [PMID 26638075]; SEC63 (IntAct/BioGRID) [PMID 26638075]; SEL1L (IntAct/BioGRID) [PMID 26638075]; SELENOF (IntAct/BioGRID) [PMID 26638075]; SERPINH1 (IntAct/BioGRID) [PMID 26638075]; SIAE (IntAct/BioGRID) [PMID 26186194, 28514442]; SIL1 (IntAct/BioGRID) [PMID 26638075].
TCTN1 interacts with SLC39A7 (IntAct/BioGRID) [PMID 26638075]; SMOC1 (IntAct/BioGRID) [PMID 28514442]; SPCS3 (IntAct/BioGRID) [PMID 26638075]; SRSF2 (IntAct/BioGRID) [PMID 26638075]; STT3B (IntAct/BioGRID) [PMID 26638075]; SUSD4 (IntAct/BioGRID) [PMID 28514442]; TAFA4 (IntAct/BioGRID) [PMID 28514442]; TCTN2 (IntAct/BioGRID) [PMID 27173435, 28514442, 33961781]; TCTN3 (IntAct/BioGRID) [PMID 27173435, 33961781]; TMED10 (IntAct/BioGRID) [PMID 26638075]; TMED2 (IntAct/BioGRID) [PMID 26638075]; TMED9 (IntAct/BioGRID) [PMID 26638075]; TMEM231 (IntAct/BioGRID) [PMID 27173435, 28514442, 33961781]; TMEM25 (IntAct/BioGRID) [PMID 26186194, 28514442, 33961781]; TMTC3 (IntAct/BioGRID) [PMID 26638075]; TMX1 (IntAct/BioGRID) [PMID 26638075]; TOR1A (IntAct/BioGRID) [PMID 26638075]; TOR1AIP1 (IntAct/BioGRID) [PMID 26638075]; TTC13 (IntAct/BioGRID) [PMID 26638075]; TUBB1 (IntAct/BioGRID) [PMID 28514442, 33961781]; TUBB8 (IntAct/BioGRID) [PMID 28514442, 33961781]; TXNDC16 (IntAct/BioGRID) [PMID 26638075]; TXNDC5 (IntAct/BioGRID) [PMID 26638075]; UGGT1 (IntAct/BioGRID) [PMID 26638075]; UGGT2 (IntAct/BioGRID) [PMID 26638075].
TCTN1 is in a complex with AHI1 (IntAct) [PMID 14681455, 22179047, 28401750, 32726168]; B9D1 (IntAct) [PMID 14681455, 22179047, 28401750, 32726168]; B9D2 (IntAct) [PMID 14681455, 22179047, 28401750, 32726168]; CC2D2A (IntAct) [PMID 14681455, 22179047, 28401750, 32726168]; MKS1 (IntAct) [PMID 14681455, 22179047, 28401750, 32726168]; TCTN2 (IntAct) [PMID 14681455, 22179047, 28401750, 32726168]; TCTN3 (IntAct) [PMID 14681455, 22179047, 28401750, 32726168]; TMEM107 (IntAct) [PMID 14681455, 22179047, 28401750, 32726168]; TMEM17 (IntAct) [PMID 14681455, 22179047, 28401750, 32726168]; TMEM216 (IntAct) [PMID 14681455, 22179047, 28401750, 32726168]; TMEM231 (IntAct) [PMID 14681455, 22179047, 28401750, 32726168]; TMEM237 (IntAct) [PMID 14681455, 22179047, 28401750, 32726168]; TMEM67 (IntAct) [PMID 14681455, 22179047, 28401750, 32726168].